Organism: Mus musculus
Source: miEAA, GO Annotations indirect mature

microRNAs (9):
- mmu-miR-128-3p
- mmu-miR-124-3p
- mmu-miR-148b-3p
- mmu-miR-495-3p
- mmu-miR-126a-3p
- mmu-miR-148a-3p
- mmu-miR-1192
- mmu-miR-26a-5p
- mmu-miR-152-3p

microRNA set: S-adenosylmethionine metabolic process (GO:0046500)
